thin ascending limb of outer medulla
Mus musculus, Alliance of Genome Resources curated wild-type expression

Identifier: EMAPA:28328
Parent terms: part of loop of Henle, outer medullary portion
Aspect: anatomical structure

Genes expressed here (24):
- Slc14a2 (solute carrier family 14 (urea transporter), member 2): (TS28, RNA in situ)
- Trim2 (tripartite motif-containing 2): (TS27, RNA in situ)
- Slc4a11 (solute carrier family 4, sodium bicarbonate transporter-like, member 11): (TS26, RNA in situ)
- Rorc (RAR-related orphan receptor gamma): (TS27, RNA in situ)
- Hes5 (hes family bHLH transcription factor 5): (TS27, RNA in situ)
- Zfp91 (zinc finger protein 91): (TS27, RNA in situ)
- Trim44 (tripartite motif-containing 44): (TS27, RNA in situ)
- Slc6a18 (solute carrier family 6 (neurotransmitter transporter), member 18): (TS26, RNA in situ)
- Pax8 (paired box 8): (TS28, RNA in situ)
- Tfe3 (transcription factor E3): (TS27, RNA in situ)
- Ing4 (inhibitor of growth family, member 4): (TS27, RNA in situ)
- Fxyd2 (FXYD domain-containing ion transport regulator 2): (TS28, RNA in situ)
- Tfap2b (transcription factor AP-2 beta): (TS27, RNA in situ)
- Slc43a2 (solute carrier family 43, member 2): (TS26, RNA in situ)
- Hhex (hematopoietically expressed homeobox): (TS28, RNA in situ)
- Angpt2 (angiopoietin 2): (TS27, RNA in situ) PMID:10446940
- Foxj2 (forkhead box J2): (TS27, RNA in situ)
- Slc39a8 (solute carrier family 39 (metal ion transporter), member 8): (TS26, RNA in situ)
- Rnf43 (ring finger protein 43): (TS27, RNA in situ)
- Sorl1 (sortilin-related receptor, LDLR class A repeats-containing): (TS26, RNA in situ)
- Anapc11 (anaphase promoting complex subunit 11): (TS27, RNA in situ)
- Slc5a3 (solute carrier family 5 (inositol transporters), member 3): (TS28, RNA in situ)
- Sap18 (Sin3A-associated polypeptide 18): (TS27, RNA in situ)
- Lig1 (ligase I, DNA, ATP-dependent): (TS28, RNA in situ)
